microRNA set: UBC13-UEV1A complex (GO:0035370)
Species: Homo sapiens
Database: miEAA, GO Annotations indirect mature

microRNAs (179):
hsa-miR-1224-5p, hsa-miR-1228-3p, hsa-miR-1236-5p, hsa-miR-1249-5p, hsa-miR-1253, hsa-miR-1272, hsa-miR-1275, hsa-miR-128-3p, hsa-miR-1296-3p, hsa-miR-1322, hsa-miR-138-5p, hsa-miR-140-3p, hsa-miR-147a, hsa-miR-149-5p, hsa-miR-15a-5p, hsa-miR-15b-5p, hsa-miR-16-5p, hsa-miR-185-5p, hsa-miR-188-3p, hsa-miR-1914-3p, hsa-miR-195-5p, hsa-miR-199a-3p, hsa-miR-199b-3p, hsa-miR-20b-3p, hsa-miR-21-5p,
hsa-miR-2110, hsa-miR-2114-5p, hsa-miR-214-3p, hsa-miR-216a-5p, hsa-miR-218-2-3p, hsa-miR-218-5p, hsa-miR-219a-5p, hsa-miR-221-3p, hsa-miR-222-3p, hsa-miR-224-3p, hsa-miR-2392, hsa-miR-3065-3p, hsa-miR-3121-3p, hsa-miR-3129-5p, hsa-miR-3137, hsa-miR-3144-5p, hsa-miR-3150b-3p, hsa-miR-3153, hsa-miR-3165, hsa-miR-3174, hsa-miR-3179, hsa-miR-3191-3p, hsa-miR-3202, hsa-miR-329-3p, hsa-miR-34a-3p,
hsa-miR-3617-3p, hsa-miR-3619-5p, hsa-miR-362-3p, hsa-miR-3646, hsa-miR-3664-3p, hsa-miR-3675-5p, hsa-miR-3915, hsa-miR-424-5p, hsa-miR-4257, hsa-miR-4267, hsa-miR-4268, hsa-miR-4271, hsa-miR-4274, hsa-miR-4291, hsa-miR-4306, hsa-miR-4330, hsa-miR-4433a-3p, hsa-miR-4433a-5p, hsa-miR-4438, hsa-miR-4445-5p, hsa-miR-4447, hsa-miR-4456, hsa-miR-4470, hsa-miR-4472, hsa-miR-4510,
hsa-miR-4519, hsa-miR-4525, hsa-miR-4533, hsa-miR-4644, hsa-miR-4652-5p, hsa-miR-4665-5p, hsa-miR-4688, hsa-miR-4689, hsa-miR-4693-3p, hsa-miR-4694-3p, hsa-miR-4695-5p, hsa-miR-4711-3p, hsa-miR-4723-5p, hsa-miR-4725-3p, hsa-miR-4727-3p, hsa-miR-4761-5p, hsa-miR-4765, hsa-miR-4768-3p, hsa-miR-4779, hsa-miR-4782-3p, hsa-miR-4784, hsa-miR-4794, hsa-miR-496, hsa-miR-497-3p, hsa-miR-497-5p,
hsa-miR-5010-5p, hsa-miR-508-3p, hsa-miR-5087, hsa-miR-5093, hsa-miR-511-5p, hsa-miR-5192, hsa-miR-5194, hsa-miR-5197-5p, hsa-miR-522-3p, hsa-miR-548ac, hsa-miR-548bb-3p, hsa-miR-548c-3p, hsa-miR-548d-3p, hsa-miR-548e-5p, hsa-miR-548h-3p, hsa-miR-548m, hsa-miR-548z, hsa-miR-5586-3p, hsa-miR-5588-3p, hsa-miR-5698, hsa-miR-584-5p, hsa-miR-604, hsa-miR-6079, hsa-miR-6127, hsa-miR-6129,
hsa-miR-6130, hsa-miR-6133, hsa-miR-625-5p, hsa-miR-627-3p, hsa-miR-636, hsa-miR-6510-5p, hsa-miR-6515-5p, hsa-miR-664a-5p, hsa-miR-665, hsa-miR-6716-5p, hsa-miR-6729-3p, hsa-miR-6731-5p, hsa-miR-6733-5p, hsa-miR-6736-3p, hsa-miR-6738-5p, hsa-miR-6739-5p, hsa-miR-6743-5p, hsa-miR-6760-5p, hsa-miR-6766-3p, hsa-miR-6780b-5p, hsa-miR-6793-3p, hsa-miR-6795-3p, hsa-miR-6795-5p, hsa-miR-6797-5p, hsa-miR-6810-5p,
hsa-miR-6818-5p, hsa-miR-6830-3p, hsa-miR-6838-5p, hsa-miR-6847-5p, hsa-miR-6858-5p, hsa-miR-6870-5p, hsa-miR-6873-5p, hsa-miR-6878-5p, hsa-miR-6880-5p, hsa-miR-6890-5p, hsa-miR-7111-5p, hsa-miR-7112-3p, hsa-miR-744-5p, hsa-miR-758-5p, hsa-miR-761, hsa-miR-765, hsa-miR-7847-3p, hsa-miR-7976, hsa-miR-7977, hsa-miR-8069, hsa-miR-8071, hsa-miR-8085, hsa-miR-877-5p, hsa-miR-892b, hsa-miR-892c-5p,
hsa-miR-922, hsa-miR-92a-2-5p, hsa-miR-96-3p, hsa-miR-96-5p
